microRNA set: positive regulation of cardiac epithelial to mesenchymal transition
Species: Homo sapiens
Database: miEAA, miRPathDB GO Biological process mature

microRNAs (13):
hsa-miR-101-3p, hsa-miR-130a-3p, hsa-miR-145-5p, hsa-miR-148a-3p, hsa-miR-181a-5p, hsa-miR-199a-5p, hsa-miR-200c-3p, hsa-miR-21-5p, hsa-miR-214-3p, hsa-miR-34a-5p, hsa-miR-34c-5p, hsa-miR-449a, hsa-miR-9-5p
